negative regulation of phospholipase C-activating G protein-coupled receptor signaling pathway (GO:1900737)
Mus musculus, miEAA, GO Annotations indirect mature

microRNAs (15):
mmu-miR-129-5p, mmu-miR-15a-5p, mmu-miR-15b-5p, mmu-miR-16-5p, mmu-miR-181a-5p, mmu-miR-182-5p, mmu-miR-1907, mmu-miR-195a-5p, mmu-miR-29a-3p, mmu-miR-29b-3p, mmu-miR-29c-3p, mmu-miR-31-5p, mmu-miR-322-5p, mmu-miR-497a-5p, mmu-miR-96-5p
